# Erythroblast, Undefined

Organism: Homo sapiens
Source: CellMarker 2.0
Tissue: Undefined
Condition: normal

Marker genes (1):
- GYPA2: review (PMID 33686069)

Cell Ontology: CL:0000765
Papers: Deep learning-based enhancement of epigenomics data with AtacWorks. Nature communications 2021 (PMID 33686069)
